Organism: Homo sapiens
Source: Harmonizome dataset DisGeNET Gene-Disease Associations
Set type: disease
Association: gene-disease associations curated from genetic association studies
Measurement: genetic association by data aggregation from genome-wide association and other genetic association studies

Genes (27):
DPYSL2, DRD1, GRIN1, GABBR1, COMT, GRIN2D, ACE2, HTR6, DRD4, ESR1, GRM2, GSTP1, APOE, BDNF, ACHE, CALR, DRP2, HPGDS, SLC6A4, GCLM, DTNBP1, SIRT1, PVALB, AKT1, NRG1,
HTR1A, HTR2A

Gene list: Shared Paranoid Disorder
Link: https://www.disgenet.org/browser/0/1/0/C0036939
